Mast cell, Brain, Hodgkin Lymphoma
Mus musculus, CellMarker 2.0

Cell Ontology: CL:0000097
Papers: DropletQC: improved identification of empty droplets and damaged cells in single-cell RNA-seq data. Genome biology 2021 (PMID 34857027)
Tissue: Brain
Condition: Hodgkin Lymphoma

Marker genes (3):
- Kit (Kit proto-oncogene receptor tyrosine kinase): experiment (PMID 34857027)
- Tpsab1 (tryptase alpha/beta 1): experiment (PMID 34857027)
- Tpsb2 (tryptase beta 2): experiment (PMID 34857027)
